# folate:monoatomic anion antiporter activity

Organism: Xenopus laevis
Source: Gene Ontology annotations
Aspect: molecular function
Evidence codes: IEA electronic annotation

Enables the transfer of a solute or solutes from one side of a membrane to the other according to the reaction: Folate derivative (out) + anion (in) = folate derivative (in) + anion (out). The Reduced Folate Carrier (RCF(SLC19A1) acts by an antiport mechanism. RCF carries several folate derivatives: MTX, PMX, ratitrexed, pralatrexate, 5-methyl THF, and 5-formyl THF.

Genes annotated directly (1):
- slc19a1.L (solute carrier family 19 (folate transporter), member 1 L homeolog): enables, IEA

Identifier: GO:0008518
Parent terms: is a monoatomic anion transmembrane transporter activity; is a folic acid transmembrane transporter activity; is a antiporter activity
